IMPG2 (Homo sapiens): relations recorded in MSigDB transcription factor motif sets

IMPG2 has its expression controlled by POU2F1; VSX1.